GO term: intestinal absorption
Species: Sus scrofa
Database: Gene Ontology annotations
Description: A process in which nutrients are taken up from the contents of the intestine.
Identifier: GO:0050892
Parent terms: is a digestive system process
Child terms with annotated genes: intestinal folate absorption (1); intestinal lipid absorption (6); intestinal hexose absorption (4)
Aspect: biological process
Evidence codes: IEA electronic annotation; ISS sequence or structural similarity

Genes annotated directly (4):
- F11R (F11 receptor): involved in, IEA
- SLC35G1 (solute carrier family 35 member G1): involved in, IEA
- LEP (leptin): involved in, ISS; IEA
- KCNQ1 (potassium voltage-gated channel subfamily Q member 1): involved in, ISS

Further genes annotated to more specific terms (11):
FABP2, LIMA1, UGCG, CEL, NPC1L1, NPC1, SLC5A1, EZR, PLS1, VIL1, FOLH1B
